Hnf4a (hepatic nuclear factor 4, alpha) (part 3 of 3)
Mus musculus, TFLink, small- and large-scale evidence

Targets, continued:
Rab11fip5, Rab12, Rab13, Rab14, Rab17, Rab18, Rab1a, Rab20, Rab21, Rab23, Rab24, Rab27a, Rab29, Rab2a, Rab2b, Rab30, Rab31, Rab32, Rab33b, Rab34, Rab35, Rab36, Rab37, Rab3d, Rab3gap1,
Rab3gap2, Rab3il1, Rab3ip, Rab40b, Rab40c, Rab42, Rab43, Rab4a, Rab4b, Rab5c, Rab5if, Rab6a, Rab7, Rab7b, Rab9, Rabac1, Rabep2, Rabepk, Rabgap1, Rabgap1l, Rabgef1, Rabggta, Rabggtb, Rabif, Rabl2,
Rabl6, Rac1, Rack1, Rad1, Rad17, Rad21, Rad23a, Rad23b, Rad50, Rad51, Rad51ap1, Rad51c, Rad51d, Rad54b, Rad54l2, Rad9b, Rae1, Raet1e, Raf1, Rai14, Ralb, Ralbp1, Ralgapa2, Ralgds, Ralgps1,
Ralgps2, Raly, Ramac, Ramacl, Ramp2, Ran, Ranbp1, Ranbp2, Ranbp3, Ranbp3l, Ranbp9, Rangap1, Rap1a, Rap1gap, Rap1gds1, Rap2a, Rap2c, Rapgef1, Rapgef3, Rapgef4, Rapgef6, Raph1, Rara, Rarb, Rarg,
Rarres1, Rarres2, Rars1, Rars2, Rasa1, Rasa3, Rasa4, Rasal2, Rasd1, Rasgef1c, Rasgrp2, Rasl10b, Rasl11b, Rasl2-9, Rassf1, Rassf10, Rassf3, Rassf5, Rassf6, Rassf7, Rassf8, Raver1, Rb1cc1, Rbak, Rbbp4,
Rbbp5, Rbbp6, Rbbp8, Rbbp8nl, Rbbp9, Rbck1, Rbis, Rbks, Rbl1, Rbl2, Rbm11, Rbm12b2, Rbm14, Rbm15, Rbm17, Rbm18, Rbm19, Rbm25, Rbm26, Rbm27, Rbm3, Rbm34, Rbm39, Rbm4, Rbm42,
Rbm45, Rbm47, Rbm48, Rbm4b, Rbm5, Rbm6, Rbm7, Rbms1, Rbmx2, Rbmxl1, Rbp1, Rbp2, Rbp7, Rbpj, Rbpms, Rbpms2, Rbsn, Rbx1, Rc3h1, Rcan1, Rcan3, Rcbtb1, Rcbtb2, Rcc1, Rcc1l,
Rcc2, Rccd1, Rce1, Rcl1, Rcor2, Rcor3, Rdh1, Rdh10, Rdh11, Rdh13, Rdh14, Rdh16, Rdh16f1, Rdh16f2, Rdh19, Rdh5, Rdh7, Rdh9, Rdm1, Rdx, Rec8, Recql, Recql4, Recql5, Reep1,
Reep3, Reep4, Reep5, Reep6, Relch, Rell1, Rell2, Reln, Repin1, Reps1, Reps2, Rer1, Rere, Resf1, Rest, Retreg1, Retreg2, Retreg3, Retsat, Rev1, Rev3l, Rexo1, Rexo2, Rexo4, Rfc1,
Rfc2, Rfc4, Rfc5, Rfesd, Rffl, Rfk, Rflnb, Rft1, Rfwd3, Rfx1, Rfx2, Rfx3, Rfx5, Rgl2, Rgl3, Rgmb, Rgn, Rgp1, Rgs12, Rgs16, Rgs2, Rgs20, Rgs3, Rgs9bp, Rhbdd2,
Rhbdd3, Rhbdf1, Rhbdf2, Rhbdl2, Rhebl1, Rhob, Rhobtb1, Rhoc, Rhof, Rhog, Rhoq, Rhot1, Rhou, Rhox11, Rhpn1, Rhpn2, Ribc1, Ric8a, Ric8b, Rictor, Rida, Rif1, Rigi, Rilp, Rilpl2,
Rims3, Rin1, Rin2, Rin3, Rint1, Riok1, Riok2, Riok3, Riox1, Riox2, Ripk1, Ripk3, Ripk4, Ripor2, Ripply1, Rit1, Rlf, Rmc1, Rmdn1, Rmdn2, Rmdn3, Rmi1, Rmi2, Rmnd1, Rmnd5a,
Rmnd5b, Rmp64, Rnase4, Rnaseh1, Rnaseh2a, Rnaseh2b, Rnaseh2c, Rnasel, Rnd1, Rnd2, Rnd3, Rnf10, Rnf103, Rnf11, Rnf111, Rnf113a1, Rnf114, Rnf115, Rnf121, Rnf122, Rnf123, Rnf126, Rnf128, Rnf13, Rnf130,
Rnf135, Rnf138rt1, Rnf139, Rnf14, Rnf141, Rnf144b, Rnf145, Rnf146, Rnf148, Rnf149, Rnf152, Rnf157, Rnf166, Rnf167, Rnf170, Rnf181, Rnf183, Rnf185, Rnf186, Rnf187, Rnf19a, Rnf19b, Rnf2, Rnf213, Rnf214,
Rnf215, Rnf216, Rnf217, Rnf220, Rnf224, Rnf24, Rnf31, Rnf32, Rnf38, Rnf39, Rnf4, Rnf40, Rnf43, Rnf44, Rnf5, Rnf6, Rnf7, Rnf8, Rnft1, Rngtt, Rnh1, Rnmt, Rnpc3, Rnpep, Rnpepl1,
Rnps1, Ro60, Rock1, Rock2, Rogdi, Rom1, Romo1, Ror2, Rora, Rorc, Rp1, Rp2, Rp9, Rpa1, Rpain, Rpap2, Rpf1, Rpf2, Rpgrip1l, Rpia, Rpl10a, Rpl13, Rpl13a, Rpl14, Rpl15,
Rpl18, Rpl21, Rpl22, Rpl22l1, Rpl23, Rpl23a, Rpl24, Rpl26, Rpl27, Rpl27a, Rpl28, Rpl29, Rpl3, Rpl30, Rpl31, Rpl32, Rpl34, Rpl35, Rpl35a, Rpl36, Rpl37, Rpl38, Rpl41, Rpl6, Rpl7,
Rpl7a, Rpl7l1, Rpl8, Rpl9, Rplp0, Rplp2, Rpn2, Rpp14, Rpp21, Rpp30, Rpp40, Rprd1a, Rprd1b, Rps10, Rps11, Rps12, Rps14, Rps15, Rps15a, Rps16, Rps17, Rps18, Rps19, Rps19bp1, Rps2,
Rps20, Rps23, Rps23rg1, Rps24, Rps25, Rps26, Rps27, Rps27a, Rps27l, Rps28, Rps3a1, Rps5, Rps6ka1, Rps6ka3, Rps6ka6, Rps6kb1, Rps6kb2, Rps6kc1, Rps6kl1, Rps7, Rps8, Rps9, Rptor, Rpusd2, Rpusd3,
Rpusd4, Rraga, Rragc, Rras, Rras2, Rrbp1, Rreb1, Rrm1, Rrm2b, Rrn3, Rrp1, Rrp15, Rrp1b, Rrp36, Rrp8, Rrp9, Rrs1, Rsad1, Rsad2, Rsbn1, Rsbn1l, Rsf1, Rsl1, Rsl24d1, Rsph10b,
Rsph14, Rsph3a, Rsph4a, Rsph6a, Rsph9, Rspry1, Rsrc1, Rsrc2, Rsrp1, Rsu1, Rtca, Rtcb, Rtel1, Rtf1, Rtf2, Rtkn, Rtl6, Rtl8b, Rtl9, Rtn3, Rtn4, Rtn4r, Rtn4rl1, Rtp3, Rtraf,
Rttn, Rubcn, Rubcnl, Rufy1, Rufy3, Rufy4, Rundc1, Rundc3a, Rundc3b, Runx3, Rusc2, Rusf1, Rwdd1, Rwdd2a, Rwdd2b, Rwdd3, Rwdd4a, Rxfp3, Rxfp4, Rxra, Rxrg, Rxylt1, Ryk, Ryr2, S100a1,
S100a10, S100a13, S100a16, S100a5, S100g, S100pbp, S1pr5, Saa1, Saa2, Saa4, Saal1, Sack1a, Sack1b, Sack1d, Sack1e, Sack1f, Sack1g, Sack1h, Sacm1l, Sae1, Safb2, Sag, Sall2, Samd10, Samd4,
Samd8, Samd9l, Samhd1, Sanbr, Sap25, Sap30, Sap30bp, Sap30l, Sar1b, Sardh, Sarnp, Sars1, Sars2, Sart1, Sart3, Sash1, Sass6, Sat1, Sat2, Satb2, Sav1, Saxo2, Saxo5, Saxo6, Saysd1,
Sbds, Sbf1, Sbf2, Sbk1, Sbno1, Sc5d, Scaf1, Scaf11, Scaf4, Scai, Scamp1, Scamp2, Scamp3, Scamp4, Scamp5, Scap, Scara5, Scarb1, Scarb2, Scart2, Scd1, Scd2, Scfd2, Scgb1c1, Scgb2b3,
Sclt1, Scmh1, Scn3b, Scnm1, Scnn1b, Scnn1g, Sco1, Scoc, Scp2, Scpep1, Scrib, Scrn1, Scrn2, Scube3, Scyl1, Scyl2, Sdad1, Sdc1, Sdc2, Sdc4, Sdcbp2, Sdccag8, Sde2, Sdf2, Sdf4,
Sdha, Sdhaf2, Sdhaf3, Sdhaf4, Sdhb, Sdhc, Sdhd, Sdk1, Sdk2, Sdr39u1, Sdr9c7, Sdsl, Sec11a, Sec11c, Sec13, Sec14l1, Sec14l2, Sec14l4, Sec16a, Sec16b, Sec22b, Sec22c, Sec23ip, Sec24a, Sec24c,
Sec24d, Sec31a, Sec61a1, Sec61a2, Sec61b, Sec63, Secisbp2l, Sectm1b, Seh1l, Sel1l, Sel1l3, Selenbp1, Selenbp2, Selenoh, Selenoi, Selenok, Selenoo, Selenop, Selenow, Sem1, Sema3b, Sema3f, Sema3g, Sema4a, Sema4b,
Sema4g, Sema6a, Sema6b, Sema6c, Senp1, Senp2, Senp3, Senp5, Senp7, Senp8, Sephs1, Sephs2, Sepsecs, Septin11, Septin2, Septin7, Septin8, Septin9, Serac1, Serbp1, Serf1, Serf2, Sergef, Serhl, Serinc1,
Serinc2, Serinc3, Serinc4, Serinc5, Serp1, Serpina10, Serpina11, Serpina1a, Serpina1b, Serpina1c, Serpina1d, Serpina1e, Serpina3k, Serpina3m, Serpina3n, Serpina5, Serpina6, Serpina7, Serpinb1a, Serpinb6b, Serpinb6d, Serpinc1, Serpind1, Serpine1, Serpinf1,
Serpinf2, Serpini1, Sertad1, Sertad2, Sertad3, Sesn1, Set, Setd1a, Setd1b, Setd3, Setd6, Setx, Sf1, Sf3a1, Sf3a2, Sf3a3, Sf3b1, Sf3b2, Sf3b3, Sf3b4, Sf3b6, Sfi1, Sfr1, Sfrp4, Sfswap,
Sft2d1, Sft2d2, Sfxn2, Sfxn3, Sfxn5, Sgf29, Sgk1, Sgk2, Sgk3, Sgms1, Sgms2, Sgo1, Sgpl1, Sgpp2, Sgsm2, Sgta, Sgtb, Sh2b1, Sh2b3, Sh2d3c, Sh2d4a, Sh3bgr, Sh3bgrl, Sh3bgrl2, Sh3bgrl3,
Sh3bp1, Sh3bp2, Sh3bp4, Sh3bp5, Sh3d19, Sh3gl1, Sh3gl2, Sh3glb1, Sh3glb2, Sh3kbp1, Sh3pxd2a, Sh3pxd2b, Sh3rf1, Sh3rf2, Sh3tc2, Sh3yl1, Shank2, Sharpin, Shb, Shbg, Shc1, Shcbp1l, Shf, Shfl, Shisa4,
Shisa5, Shkbp1, Shld1, Shld2, Shmt1, Shoc2, Shprh, Shq1, Shroom2, Shroom3, Siae, Siah1a, Siah2, Sidt2, Sigmar1, Sik1, Sik2, Sik3, Sike1, Sil1, Simc1, Sin3a, Sinhcaf, Sipa1l2, Sipa1l3,
Sir2l1, Siral2, Sirpa, Sirt1, Sirt2, Sirt3, Sirt5, Sirt6, Sirt7, Sis, Siva1, Six1, Six5, Ska1, Skap2, Ski, Skic2, Skic8, Skida1, Skil, Skint6, Skp1, Slain2, Slamf9, Slbp,
Slc10a1, Slc10a2, Slc10a3, Slc10a5, Slc10a7, Slc11a1, Slc11a2, Slc12a5, Slc12a6, Slc12a7, Slc12a8, Slc12a9, Slc13a1, Slc13a2, Slc13a4, Slc13a5, Slc15a4, Slc16a1, Slc16a10, Slc16a11, Slc16a12, Slc16a13, Slc16a2, Slc16a3, Slc16a4,
Slc16a5, Slc17a1, Slc17a2, Slc17a3, Slc17a9, Slc18a1, Slc18b1, Slc19a1, Slc19a2, Slc19a3, Slc1a3, Slc1a4, Slc1a5, Slc20a1, Slc20a2, Slc22a1, Slc22a15, Slc22a2, Slc22a21, Slc22a23, Slc22a26, Slc22a27, Slc22a28, Slc22a29, Slc22a3,
Slc22a30, Slc22a4, Slc22a5, Slc22a7, Slc23a1, Slc23a2, Slc23a3, Slc25a1, Slc25a10, Slc25a11, Slc25a14, Slc25a15, Slc25a16, Slc25a17, Slc25a19, Slc25a20, Slc25a21, Slc25a22, Slc25a23, Slc25a25, Slc25a26, Slc25a27, Slc25a28, Slc25a29, Slc25a3,
Slc25a30, Slc25a32, Slc25a33, Slc25a34, Slc25a35, Slc25a36, Slc25a39, Slc25a4, Slc25a40, Slc25a42, Slc25a44, Slc25a45, Slc25a46, Slc25a47, Slc25a5, Slc25a51, Slc25a53, Slc26a1, Slc26a2, Slc26a3, Slc26a6, Slc26a8, Slc27a2, Slc27a4, Slc27a5,
Slc28a1, Slc29a1, Slc29a3, Slc2a1, Slc2a2, Slc2a4, Slc2a5, Slc2a7, Slc2a9, Slc30a1, Slc30a10, Slc30a2, Slc30a3, Slc30a5, Slc30a6, Slc30a7, Slc30a9, Slc31a2, Slc33a1, Slc34a3, Slc35a2, Slc35a3, Slc35a4, Slc35a5, Slc35b1,
Slc35b2, Slc35b3, Slc35c1, Slc35d1, Slc35d2, Slc35e2, Slc35e3, Slc35e4, Slc35f2, Slc35f5, Slc35f6, Slc35g1, Slc35h1, Slc36a1, Slc36a4, Slc37a1, Slc37a2, Slc37a3, Slc38a1, Slc38a12, Slc38a2, Slc38a3, Slc38a6, Slc38a7, Slc39a1,
Slc39a10, Slc39a11, Slc39a13, Slc39a14, Slc39a3, Slc39a4, Slc39a5, Slc39a6, Slc39a8, Slc39a9, Slc3a1, Slc3a2, Slc40a1, Slc41a1, Slc41a2, Slc41a3, Slc43a2, Slc44a1, Slc44a3, Slc45a3, Slc45a4, Slc46a1, Slc46a3, Slc47a1, Slc47a2,
Slc48a1, Slc49a3, Slc49a4, Slc4a1ap, Slc4a2, Slc4a7, Slc4a9, Slc51a, Slc51b, Slc52a3, Slc5a1, Slc5a11, Slc5a12, Slc5a3, Slc5a4a, Slc5a4b, Slc5a6, Slc5a8, Slc5a9, Slc60a2a, Slc60a2b, Slc60a2c, Slc61a1, Slc66a1, Slc66a2,
Slc66a3, Slc67a1, Slc68a1, Slc6a12, Slc6a13, Slc6a19, Slc6a20a, Slc6a20b, Slc6a21, Slc6a4, Slc6a5, Slc6a6, Slc6a8, Slc6a9, Slc72a1, Slc7a1, Slc7a10, Slc7a15, Slc7a2, Slc7a5, Slc7a7, Slc7a9, Slc9a1, Slc9a2, Slc9a3,
Slc9a8, Slc9b1, Slc9d1, Slco1b2, Slco2a1, Slco2b1, Slco3a1, Slco4a1, Slf2, Slfn2, Slfn4, Slfn9, Slit2, Slk, Slmap, Slpi, Slu7, Slx4, Slx4ip, Slx9, Smad1, Smad3, Smad4, Smad5, Smad6,
Smad7, Smagp, Smap2, Smarca4, Smarca5, Smarcal1, Smarcc1, Smarcd1, Smarcd2, Smarcd3, Smarce1, Smbd1, Smc5, Smc6, Smcp, Smcr8, Smdt1, Smg1, Smg5, Smg7, Smg8, Smg9, Smim10l1, Smim11, Smim12,
Smim13, Smim14, Smim15, Smim22, Smim24, Smim29, Smim3, Smim30, Smim31, Smim33, Smim35, Smim7, Smim8, Smlr1, Smn1, Smndc1, Smox, Smpd3, Smpd5, Smpdl3a, Smpdl3b, Smtn, Smtnl2, Smu1, Smurf1,
Smurf2, Smyd2, Smyd3, Smyd5, Snai1, Snai2, Snai3, Snap23, Snap29, Snap47, Snapc1, Snapc2, Snapc3, Snapc4, Snapin, Snd1, Snf8, Snhg16, Snip1, Snrk, Snrnp200, Snrnp27, Snrnp35, Snrnp48, Snrnp70,
Snrpa, Snrpa1, Snrpb, Snrpb2, Snrpc, Snrpd3, Snrpe, Snrpf, Snrpg, Snta1, Sntb1, Sntb2, Sntg2, Snupn, Snx1, Snx11, Snx12, Snx14, Snx15, Snx17, Snx18, Snx19, Snx2, Snx20, Snx21,
Snx24, Snx25, Snx29, Snx3, Snx30, Snx32, Snx33, Snx4, Snx5, Snx7, Snx8, Snx9, Soat2, Socs1, Socs2, Socs3, Socs4, Socs6, Socs7, Sod1, Sod2, Son, Sorbs1, Sorbs3, Sorcs2,
Sord, Sort1, Sos1, Sos2, Sowahb, Sox12, Sox13, Sox21, Sox6, Sox7, Sox8, Sox9, Sp1, Sp2, Sp3, Sp4, Spa17, Spaca4, Spaca6, Spaca7b, Spag17, Spag4, Spag7, Spag8, Spag9,
Spart, Spast, Spata1, Spata13, Spata17, Spata2, Spata20, Spata21, Spata24, Spata2l, Spata3, Spata31e2, Spata33, Spata45, Spata6l, Spats2l, Spc24, Spc25, Spcs1, Spcs3, Spdl1, Spdye4b, Specc1, Specc1l, Spef1,
Spef1l, Spg11, Spg7, Sphk1, Sphk2, Spice1, Spidr, Spin1, Spin4, Spink1, Spink10, Spink4, Spint1, Spint2, Spmap2l, Spmip2, Spns1, Spns2, Spon2, Spop, Spp2, Sppl2a, Sppl2b, Sppl3, Spr,
Spred2, Spred3, Sprr1b, Spry1, Spry2, Spry4, Spryd3, Spryd4, Spryd7, Spsb1, Spsb2, Spsb3, Spsb4, Sptan1, Sptbn1, Sptbn4, Sptlc1, Sptlc2, Sptssa, Spty2d1, Sqle, Sqor, Sqstm1, Sra1, Src,
Srcap, Srcin1, Srd5a1, Srebf1, Srfbp1, Srgap3, Sri, Srl, Srms, Srp14, Srp19, Srp72, Srpk1, Srpra, Srr, Srrd, Srrm1, Srrm2, Srrm3, Srrm4, Srsf1, Srsf10, Srsf11, Srsf2, Srsf4,
Srsf5, Srsf7, Srsf9, Ss18l2, Ssbp1, Ssbp2, Ssbp3, Ssc4d, Ssh1, Ssh2, Ssh3, Ssmem1, Ssna1, Sspo, Ssr1, Ssr3, Ssrp1, Sstr1, Sstr2, Ssu72, Ssx2ip, St13, St3gal1, St3gal2, St3gal3,
St3gal4, St3gal5, St6gal1, St6galnac2, St6galnac6, St7l, St8sia1, St8sia3, Stab2, Stam, Stambp, Stambpl1, Star, Stard10, Stard13, Stard3, Stard3nl, Stard4, Stard5, Stard6, Stard7, Stard8, Stard9, Stat3, Stat5a,
Stat5b, Stat6, Stau1, Stbd1, Steap2, Steap3, Steap4, Stil, Stim1, Stim2, Stimate, Stip1, Stk10, Stk11, Stk16, Stk17b, Stk24, Stk25, Stk35, Stk38, Stk38l, Stk4, Stk40, Stkld1, Stmn1,
Stn1, Stom, Stoml1, Stoml2, Stoml3, Ston1, Ston2, Stpg1, Stra6l, Stradb, Strap, Strbp, Strn, Strn3, Stt3a, Stt3b, Stub1, Stx12, Stx16, Stx18, Stx19, Stx1a, Stx2, Stx3, Stx4a,
Stx5a, Stx6, Stx7, Stx8, Stxbp1, Stxbp2, Stxbp3, Stxbp4, Stxbp5, Stxbp5l, Stxbp6, Styk1, Styx, Styxl1, Sucla2, Suclg1, Suclg2, Suds3, Sugct, Sugp2, Sugt1, Sult1a1, Sult1b1, Sult1d1, Sult1e1,
Sult2a2, Sult2a3, Sult2a4, Sult2a5, Sult2a8, Sult2b1, Sult5a1, Sumf2, Sumo1, Sumo2, Sumo3, Sun3, Suox, Supt3, Supt4a, Supt6, Supt7l, Supv3l1, Surf4, Surf6, Susd1, Susd2, Susd3, Susd6, Suv39h1,
Suv39h2, Suz12, Svbp, Svil, Svip, Svop, Svopl, Swi5, Swsap1, Swt1, Sycn, Sycp2l, Syde2, Syf2, Sympk, Syn3, Syna, Syne2, Syne3, Syne4, Syngap1, Syngr4, Synj1, Synj2, Synj2bp,
Synm, Synpo, Synpo2l, Synrg, Sypl1, Sys1, Syt12, Syt7, Syt8, Syvn1, Szrd1, Szt2, Taar3, Tab1, Tab2, Tab3, Tac1, Tacc2, Tacc3, Taco1, Tada1, Tada2b, Tada3, Taf11, Taf12,
Taf15, Taf1c, Taf1d, Taf5, Taf5l, Taf6l, Taf7, Taf9, Tagln, Tagln2, Taldo1, Tamm41, Tanc1, Tango2, Tango6, Tank, Taok1, Taok2, Taok3, Tap1, Tap2, Tapbp, Tapbpl, Tapt1, Tarbp1,
Tarbp2, Tardbp, Tars1, Tas1r1, Tasor2, Tatdn2, Tatdn3, Tax1bp1, Tbc1d1, Tbc1d10a, Tbc1d10b, Tbc1d12, Tbc1d13, Tbc1d14, Tbc1d15, Tbc1d17, Tbc1d2, Tbc1d20, Tbc1d23, Tbc1d24, Tbc1d2b, Tbc1d4, Tbc1d7, Tbc1d8, Tbc1d9,
Tbc1d9b, Tbca, Tbcc, Tbccd1, Tbcd, Tbce, Tbcel, Tbl1xr1, Tbl3, Tbp, Tbpl1, Tbr1, Tbrg1, Tbrg4, Tbx3, Tcaim, Tcam1, Tcea1, Tcea2, Tcea3, Tceal5, Tceanc2, Tcerg1, Tcf12, Tcf19,
Tcf21, Tcf25, Tcf3, Tcf4, Tcf7, Tcf7l2, Tchp, Tcim, Tcirg1, Tcn2, Tcof1, Tcp11l1, Tcp11l2, Tcte2, Tctn1, Tdh, Tdp1, Tdp2, Tdrd3, Tdrd7, Tdrkh, Tead3, Tec, Tecpr1, Tectb,
Tedc1, Tedc2, Tef, Tekt1, Ten1, Tenm3, Tenm4, Tent2, Tent4a, Tent4b, Tent5a, Tent5b, Tep1, Tepsin, Terf2, Tert, Tesk1, Tesmin, Tet1, Tet3, Tex10, Tex12, Tex14, Tex16, Tex2,
Tex22, Tex261, Tex264, Tex30, Tex53, Tex9, Tfam, Tfap2c, Tfb2m, Tfcp2l1, Tfdp2, Tfe3, Tfeb, Tff3, Tfg, Tfip11, Tfpi, Tfpi2, Tfr2, Tfrc, Tg, Tgds, Tgfa, Tgfb2, Tgfb3,
Tgfbi, Tgfbr1, Tgfbr2, Tgfbrap1, Tgif1, Tgif2, Tgm1, Tgm2, Tgoln1, Tgs1, Tgtp1, Tgtp2, Tha1, Thap11, Thap12, Thap2, Them4, Them6, Them7, Themis3, Thg1l, Thnsl1, Thnsl2, Thoc1, Thoc7,
Thop1, Thpo, Thra, Thrap3, Thrsp, Thsd1, Thsd4, Thumpd3, Tia1, Tial1, Ticam1, Ticam2, Tie1, Tifa, Tigar, Tigd2, Tigd5, Timcc, Timd2, Timm10, Timm10b, Timm13, Timm17a, Timm17b, Timm21,
Timm22, Timm23, Timm44, Timm50, Timm8b, Timm9, Timmdc1, Tinag, Tinagl1, Tinf2, Tiprl, Tirap, Tjap1, Tjp1, Tjp2, Tjp3, Tk1, Tk2, Tkfc, Tkt, Tlcd1, Tlcd2, Tlcd3a, Tlcd4, Tldc2,
Tle3, Tle5, Tle6, Tlk2, Tln1, Tlnrd1, Tlr11, Tlr12, Tlr3, Tm2d1, Tm2d3, Tm4sf20, Tm4sf4, Tm4sf5, Tm6sf1, Tm6sf2, Tm7sf2, Tm7sf3, Tm9sf1, Tm9sf2, Tm9sf3, Tma16, Tma7, Tmbim1, Tmbim4,
Tmbim6, Tmc1, Tmc4, Tmc5, Tmc6, Tmc7, Tmc8, Tmcc1, Tmcc2, Tmcc3, Tmco4, Tmco6, Tmed1, Tmed2, Tmed3, Tmed4, Tmem101, Tmem102, Tmem106a, Tmem106b, Tmem106c, Tmem108, Tmem109, Tmem11, Tmem115,
Tmem116, Tmem117, Tmem120a, Tmem120b, Tmem123, Tmem125, Tmem126a, Tmem126b, Tmem127, Tmem128, Tmem129, Tmem130, Tmem131, Tmem135, Tmem138, Tmem139, Tmem140, Tmem141, Tmem143, Tmem144, Tmem147, Tmem14a, Tmem150a, Tmem150b, Tmem150c,
Tmem160, Tmem161a, Tmem161b, Tmem165, Tmem167b, Tmem168, Tmem169, Tmem170, Tmem170b, Tmem171, Tmem174, Tmem175, Tmem176a, Tmem176b, Tmem177, Tmem179b, Tmem183a, Tmem184a, Tmem184b, Tmem184c, Tmem185b, Tmem186, Tmem19, Tmem198, Tmem200b,
Tmem201, Tmem203, Tmem205, Tmem209, Tmem214, Tmem216, Tmem218, Tmem219, Tmem220, Tmem222, Tmem223, Tmem229b, Tmem234, Tmem236, Tmem238, Tmem238l, Tmem242, Tmem243, Tmem245, Tmem247, Tmem248, Tmem25, Tmem252, Tmem253, Tmem259,
Tmem260, Tmem266, Tmem267, Tmem268, Tmem270, Tmem33, Tmem35a, Tmem35b, Tmem37, Tmem38a, Tmem38b, Tmem39a, Tmem41a, Tmem41b, Tmem42, Tmem43, Tmem45a, Tmem45b, Tmem50a, Tmem50b, Tmem51, Tmem54, Tmem60, Tmem62, Tmem63a,
Tmem63b, Tmem64, Tmem65, Tmem69, Tmem79, Tmem80, Tmem82, Tmem86b, Tmem87a, Tmem87b, Tmem88, Tmem8b, Tmem9, Tmem94, Tmem98, Tmem9b, Tmf1, Tmie, Tmigd1, Tmod4, Tmpo, Tmppe, Tmprss2, Tmprss4, Tmprss6,
Tmsb10, Tmsb15b1, Tmsb15b2, Tmsb15l, Tmt1a, Tmt1a2, Tmt1a3, Tmt1b, Tmtc2, Tmtc3, Tmub1, Tmub2, Tmx1, Tmx2, Tmx4, Tnfaip1, Tnfaip2, Tnfaip3, Tnfaip8, Tnfaip8l1, Tnfaip8l2, Tnfaip8l3, Tnfrsf11a, Tnfrsf14, Tnfrsf1a,
Tnfrsf21, Tnfrsf9, Tnfsf10, Tnfsf12, Tnfsf13, Tnfsf13b, Tnfsfm13, Tnk1, Tnk2, Tnks, Tnnc1, Tnni1, Tnnt1, Tnpo1, Tnpo2, Tnpo3, Tnrc18, Tnrc6b, Tnrc6c, Tns1, Tns2, Tns3, Tob1, Tob2, Toe1,
Togaram1, Tollip, Tom1l1, Tom1l2, Tomm20, Tomm20l, Tomm34, Tomm40, Tomm40l, Tomm6, Tomm7, Tomm70a, Tomt, Top1, Top1mt, Top2a, Top2b, Top3b, Top6bl, Topbp1, Tor1a, Tor1aip1, Tor1aip2, Tor2a, Tor3a,
Tox, Tox2, Tox4, Tpcn1, Tpcn2, Tpd52, Tpgs2, Tpi1, Tpk1, Tpm1, Tpm2, Tpm3, Tpm4, Tpmt, Tpp1, Tppp, Tppp3, Tpra1, Tprg1l, Tprkb, Tprn, Tpsg1, Tpst1, Tpt1, Tpx2,
Tra2a, Trabd, Trabd2b, Tradd, Traf3, Traf5, Traf7, Trafd1, Traip, Traj3, Traj4, Traj56, Traj57, Trak2, Tram1, Tram2, Trank1, Trap1, Trappc1, Trappc10, Trappc11, Trappc12, Trappc13, Trappc14, Trappc2,
Trappc2b, Trappc2l, Trappc3, Trappc6a, Trappc8, Trappc9, Trav3-3, Trdmt1, Treh, Trex1, Trf, Triap1, Trib1, Trib2, Trib3, Trim11, Trim15, Trim16, Trim2, Trim21, Trim23, Trim24, Trim25, Trim28, Trim29,
Trim3, Trim30a, Trim30d, Trim31, Trim34a, Trim34b, Trim36, Trim37, Trim38, Trim39, Trim40, Trim41, Trim44, Trim46, Trim47, Trim56, Trim59, Trim6, Trim62, Trim65, Trim68, Trim69, Trim7, Trim71, Trim72,
Trio, Triobp, Trip10, Trip11, Trip12, Trip4, Trir, Trit1, Trmt1, Trmt10b, Trmt10c, Trmt11, Trmt112, Trmt13, Trmt1l, Trmt2a, Trmt2b, Trmt44, Trmt5, Trmt61a, Trmt9b, Trmu, Trnau1ap, Trp53, Trp53bp2,
Trp53i11, Trp53i13, Trp53inp1, Trp53inp2, Trp53rka, Trp53rkb, Trpc4ap, Trpm5, Trpm6, Trpm7, Trpm8, Trpt1, Trpv3, Trrap, Trub2, Tsc1, Tsc2, Tsc22d1, Tsc22d2, Tsc22d3, Tsc22d4, Tsen15, Tsen2, Tsen34, Tsen54,
Tsfm, Tsg101, Tsga10, Tshz1, Tshz2, Tsku, Tsn, Tsnax, Tsnaxip1, Tspan1, Tspan12, Tspan13, Tspan14, Tspan17, Tspan32, Tspan4, Tspan8, Tspan9, Tspo, Tspyl1, Tspyl5, Tsr1, Tsr3, Tssc4, Tssk1b,
Tssk6, Tst, Tstd1, Tstd2, Ttbk2, Ttc12, Ttc13, Ttc14, Ttc16, Ttc17, Ttc19, Ttc21a, Ttc21b, Ttc22, Ttc23, Ttc24, Ttc27, Ttc29, Ttc3, Ttc32, Ttc33, Ttc34, Ttc36, Ttc38, Ttc39a,
Ttc39b, Ttc39c, Ttc39d, Ttc4, Ttc41, Ttc5, Ttc7, Ttc7b, Tti1, Tti2, Ttk, Ttl, Ttll1, Ttll10, Ttll11, Ttll12, Ttll13, Ttll4, Ttll5, Ttll6, Ttll9, Ttn, Ttpa, Ttpal, Ttr,
Ttyh2, Tuba1a, Tuba1c, Tuba4a, Tubb2a, Tubb4b, Tubb5, Tubb6, Tubd1, Tubg1, Tubgcp2, Tubgcp3, Tubgcp4, Tubgcp6, Tufm, Tuft1, Tulp4, Tusc1, Tusc2, Tut1, Tut7, Twf1, Twf2, Twnk, Twsg1,
Txlna, Txlng, Txn1, Txn2, Txndc11, Txndc12, Txndc15, Txndc16, Txndc17, Txndc5, Txndc9, Txnl1, Txnl4a, Txnl4b, Txnrd1, Txnrd2, Tymp, Tysnd1, Tyw1, Tyw2, Tyw3, Tyw5, Tzmp1, U2af1l4, U2surp,
U90926, Uaca, Uap1, Uap1l1, Uba1, Uba2, Uba3, Uba5, Uba52, Uba6, Uba7, Ubac1, Ubac2, Ubald1, Ubald2, Ubap2, Ubap2l, Ubash3b, Ubb, Ubc, Ube2b, Ube2c, Ube2d2a, Ube2d3, Ube2e1,
Ube2e2, Ube2e3, Ube2f, Ube2g1, Ube2g2, Ube2h, Ube2i, Ube2j1, Ube2j2, Ube2k, Ube2l3, Ube2l6, Ube2m, Ube2o, Ube2q1, Ube2r2, Ube2s, Ube2v1, Ube2z, Ube3a, Ube3b, Ube3c, Ube4a, Ube4b, Ubfd1,
Ubiad1, Ubl3, Ubl4a, Ubl5, Ubl7, Ublcp1, Ubn1, Ubn2, Ubox5, Ubp1, Ubqln1, Ubr1, Ubr2, Ubr4, Ubr5, Ubr7, Ubtd1, Ubxn1, Ubxn10, Ubxn4, Ubxn6, Ubxn8, Uchl5, Uck1, Uck2,
Uckl1, Ucp2, Uevld, Ufl1, Ufm1, Ufsp1, Ufsp2, Ugcg, Ugdh, Uggt1, Uggt2, Ugp2, Ugt1a1, Ugt1a10, Ugt1a6a, Ugt1a6b, Ugt2a3, Ugt2b1, Ugt2b34, Ugt2b35, Ugt2b36, Ugt2b5, Ugt3a1, Ugt3a2, Uhmk1,
Uhrf1, Uhrf2, Uimc1, Ulk2, Ulk3, Unc119b, Unc13a, Unc45b, Unc5b, Unc80, Unc93a, Unc93a2, Unc93b1, Ung, Unk, Unkl, Uox, Upb1, Upf1, Upf2, Upf3b, Upp1, Upp2, Uqcc1, Uqcc2,
Uqcc3, Uqcc4, Uqcc6, Uqcr10, Uqcrb, Uqcrc1, Uqcrc2, Uqcrfs1, Uqcrq, Urad, Urb1, Urb2, Urgcp, Uroc1, Urod, Uros, Usb1, Use1, Usf1, Usf2, Usf3, Uso1, Usp1, Usp12, Usp16,
Usp18, Usp19, Usp2, Usp20, Usp21, Usp22, Usp28, Usp3, Usp30, Usp31, Usp32, Usp33, Usp34, Usp35, Usp36, Usp37, Usp39, Usp4, Usp42, Usp43, Usp45, Usp46, Usp47, Usp48, Usp5,
Usp53, Usp54, Usp6nl, Usp8, Usp9x, Uspl1, Utf1, Utp11, Utp14b, Utp15, Utp18, Utp20, Utp25, Utp3, Utp4, Uvrag, Vamp1, Vamp3, Vamp4, Vamp5, Vamp8, Vangl2, Vapa, Vapb, Vars1,
Vars2, Vasp, Vav2, Vav3, Vcl, Vcp, Vcpip1, Vcpkmt, Vdac1, Vdac2, Vdr, Vegfa, Vegfb, Vezt, Vgf, Vgll4, Vhl, Vil1, Vill, Vim, Vipr1, Virma, Vkorc1, Vkorc1l1, Vma21,
Vmac, Vmn1r4, Vmn1r90, Vmn2r27, Vmp1, Vnn1, Vpreb1a, Vpreb3, Vps11, Vps13b, Vps13d, Vps16, Vps18, Vps26a, Vps26b, Vps26c, Vps28, Vps29, Vps33a, Vps33b, Vps35l, Vps36, Vps37a, Vps37b, Vps37c,
Vps37d, Vps4a, Vps4b, Vps50, Vps51, Vps52, Vps53, Vps72, Vps9d1, Vrk1, Vrk3, Vsig10, Vta1, Vti1a, Vti1b, Vtn, Vwa2, Vwa3b, Vwa8, Vwce, Vwf, Wapl, Wars1, Wasf1, Wasf2,
Washc1, Washc2, Washc4, Washc5, Wbp1, Wbp11, Wbp2, Wbp4, Wdcp, Wdfy1, Wdfy2, Wdfy3, Wdhd1, Wdpcp, Wdr11, Wdr12, Wdr18, Wdr19, Wdr24, Wdr25, Wdr3, Wdr31, Wdr36, Wdr37, Wdr38,
Wdr4, Wdr41, Wdr43, Wdr44, Wdr45b, Wdr5, Wdr53, Wdr55, Wdr59, Wdr5b, Wdr62, Wdr7, Wdr70, Wdr73, Wdr75, Wdr76, Wdr77, Wdr82, Wdr83, Wdr83os, Wdr89, Wdr90, Wdr93, Wdsub1, Wdtc1,
Wee1, Wfdc2, Wfdc3, Wfdc5, Wfikkn1, Wfs1, Whamm, Whr1, Whrn, Wipf2, Wipf3, Wipi1, Wipi2, Wiz, Wnk1, Wnk2, Wnk4, Wnt5a, Wnt5b, Wnt7a, Wnt9b, Wrap53, Wrap73, Wrn, Wrnip1,
Wsb1, Wsb2, Wtap, Wwox, Wwp1, Wwp2, Wwtr1, Xab2, Xbp1, Xdh, Xiap, Xk, Xkr5, Xkr6, Xkr8, Xkr9, Xndc1, Xntrpc, Xpa, Xpc, Xpnpep1, Xpnpep2, Xpnpep3, Xpo1, Xpo4,
Xpo5, Xpo6, Xpo7, Xpot, Xrcc1, Xrcc2, Xrcc3, Xrcc5, Xrcc6, Xrn1, Xrn2, Xtbd1, Yae1d1, Yaf2, Yap1, Yars1, Yars2, Ybx1, Ybx3, Ydjc, Yeats2, Yeats4, Yes1, Yif1a, Yif1b,
Yipf1, Yipf2, Yipf5, Yju2b, Ylpm1, Yme1l1, Ypel1, Ypel3, Ypel4, Ypel5, Ythdf1, Ythdf2, Ythdf3, Ywhab, Ywhae, Ywhag, Ywhah, Ywhaq, Ywhaz, Zbed4, Zbed6, Zbp1, Zbtb10, Zbtb11, Zbtb12,
Zbtb14, Zbtb16, Zbtb17, Zbtb18, Zbtb20, Zbtb22, Zbtb24, Zbtb33, Zbtb34, Zbtb35, Zbtb37, Zbtb38, Zbtb39, Zbtb40, Zbtb41, Zbtb42, Zbtb43, Zbtb44, Zbtb45, Zbtb46, Zbtb48, Zbtb6, Zbtb7a, Zbtb7b, Zbtb7c,
Zbtb8a, Zbtb8os, Zbtb9, Zc3h11a, Zc3h12a, Zc3h12c, Zc3h12d, Zc3h13, Zc3h14, Zc3h15, Zc3h18, Zc3h3, Zc3h6, Zc3h7a, Zc3h8, Zc3hav1l, Zc3hc1, Zcchc10, Zcchc14, Zcchc2, Zcchc4, Zcchc7, Zcchc8, Zcwpw1, Zdhhc12,
Zdhhc17, Zdhhc18, Zdhhc20, Zdhhc21, Zdhhc23, Zdhhc24, Zdhhc3, Zdhhc4, Zdhhc5, Zdhhc6, Zdhhc7, Zdhhc9, Zeb1, Zer1, Zfand1, Zfand2a, Zfand2b, Zfand3, Zfand4, Zfand5, Zfas1, Zfat, Zfc3h1, Zfhx2, Zfhx3,
Zfp1, Zfp101, Zfp106, Zfp110, Zfp112, Zfp113, Zfp120, Zfp128, Zfp141, Zfp142, Zfp146, Zfp148, Zfp157, Zfp169, Zfp174, Zfp184, Zfp189, Zfp207, Zfp212, Zfp213, Zfp217, Zfp219, Zfp236, Zfp239, Zfp24,
Zfp26, Zfp260, Zfp263, Zfp266, Zfp267, Zfp27, Zfp273, Zfp276, Zfp277, Zfp28, Zfp280b, Zfp280d, Zfp281, Zfp292, Zfp318, Zfp319, Zfp322a, Zfp326, Zfp329, Zfp335, Zfp341, Zfp346, Zfp35, Zfp354a, Zfp354b,
Zfp36, Zfp367, Zfp36l1, Zfp36l2, Zfp384, Zfp385a, Zfp385b, Zfp386, Zfp39, Zfp395, Zfp397, Zfp407, Zfp408, Zfp41, Zfp410, Zfp420, Zfp423, Zfp426, Zfp438, Zfp444, Zfp446, Zfp454, Zfp456, Zfp457, Zfp458,
Zfp459, Zfp46, Zfp462, Zfp467, Zfp472, Zfp473, Zfp51, Zfp511, Zfp512b, Zfp513, Zfp523, Zfp524, Zfp526, Zfp532, Zfp551, Zfp553, Zfp560, Zfp563, Zfp566, Zfp568, Zfp575, Zfp58, Zfp580, Zfp592, Zfp593,
Zfp595, Zfp597, Zfp60, Zfp606, Zfp607b, Zfp609, Zfp61, Zfp612, Zfp617, Zfp62, Zfp622, Zfp623, Zfp629, Zfp637, Zfp639, Zfp64, Zfp644, Zfp646, Zfp652, Zfp655, Zfp661, Zfp664, Zfp668, Zfp672, Zfp677,
Zfp688, Zfp689, Zfp69, Zfp692, Zfp696, Zfp697, Zfp7, Zfp703, Zfp704, Zfp706, Zfp707, Zfp708, Zfp715, Zfp719, Zfp74, Zfp740, Zfp747, Zfp747l1, Zfp748, Zfp750, Zfp758, Zfp759, Zfp760, Zfp763, Zfp764l1,
Zfp768, Zfp771, Zfp784, Zfp786, Zfp787, Zfp788, Zfp790, Zfp800, Zfp808, Zfp809, Zfp810, Zfp819, Zfp820, Zfp825, Zfp827, Zfp830, Zfp846, Zfp85, Zfp865, Zfp868, Zfp872, Zfp874a, Zfp874b, Zfp882, Zfp90,
Zfp91, Zfp92, Zfp93, Zfp932, Zfp933, Zfp942, Zfp943, Zfp944, Zfp945, Zfp946, Zfp947, Zfp948, Zfp949, Zfp950, Zfp952, Zfp953, Zfp954, Zfp956, Zfp958, Zfp960, Zfp961, Zfp963, Zfp970, Zfp972, Zfp974,
Zfp981, Zfp994, Zfp995, Zfpl1, Zfpm1, Zfr, Zfr2, Zfyve1, Zfyve16, Zfyve19, Zfyve27, Zfyve9, Zgpat, Zgrf1, Zhx1, Zhx2, Zhx3, Zic4, Zkscan1, Zkscan14, Zkscan3, Zkscan5, Zkscan6, Zkscan8, Zmat1,
Zmat5, Zmiz1, Zmiz2, Zmpste24, Zmym1, Zmym6, Zmynd10, Zmynd12, Zmynd8, Znfx1, Zng1, Znhit1, Znhit6, Znrd2, Znrf1, Znrf2, Znrf3, Zp2, Zpr1, Zranb1, Zranb2, Zrsr2-ps1, Zscan12, Zscan20, Zscan21,
Zscan22, Zscan25, Zscan26, Zswim2, Zswim3, Zswim4, Zswim7, Zswim8, Zswim9, Zw10, Zxdc, Zyx, Zzz3
